Organism: Homo sapiens
Source: miEAA, miRPathDB GO Biological process mature

microRNAs (9):
hsa-miR-133b, hsa-miR-153-3p, hsa-miR-196b-5p, hsa-miR-30a-3p, hsa-miR-30e-3p, hsa-miR-34a-5p, hsa-miR-34c-5p, hsa-miR-425-3p, hsa-miR-455-5p

microRNA set: regulation of microtubule polymerization
